Organism: Rattus norvegicus
Source: Gene Ontology annotations
Aspect: biological process
Evidence codes: IEA electronic annotation; IEP expression pattern; IMP mutant phenotype; ISO sequence orthology

Genes annotated directly (8):
- Asl (argininosuccinate lyase): involved in, IEP PMID:10353334
- Ass1 (argininosuccinate synthase 1): involved in, IEP PMID:10353334
- Cps1 (carbamoyl-phosphate synthase 1): involved in, IEA; ISO
- Gria1 (glutamate ionotropic receptor AMPA type subunit 1): acts upstream of or within, ISO
- Kcnc2 (potassium voltage-gated channel subfamily C member 2): involved in, IEP PMID:10482766
- Kcnq3 (potassium voltage-gated channel subfamily Q member 3): involved in, IMP PMID:24333508
- Slc18a2 (solute carrier family 18 member A2): involved in, IEP PMID:20534840
- Slc1a1 (solute carrier family 1 member 1): acts upstream of or within, ISO

GO term: cellular response to ammonium ion
Any process that results in a change in state or activity of a cell (in terms of movement, secretion, enzyme production, gene expression, etc.) as a result of an ammonium stimulus.
Identifier: GO:0071242
Synonyms: cellular response to ammonia
Parent terms: is a response to ammonium ion; is a cellular response to nitrogen compound
